Organism: Homo sapiens
Source: Enrichr library Rummagene signatures
Set type: gene sets mined from supplementary tables of open-access papers
Resource: https://rummagene.com/

Labelled up (53):
ABAT, ACSL6, APLF, BACH2, BCL3, BIRC3, CD53, CD83, CHST15, COL1A1, COTL1, CREBRF, CYLD, DUSP1, DUSP10, EGR1, EGR3, EPAS1, FAS, FBN2, FEZ1, FILIP1L, GEM, IER2, IER3,
IFIT3, JAK3, JAM2, LTB, LYST, MAP3K8, NAMPT, NFKB2, NFKBIA, NFKBIZ, NINJ1, OPTN, PAG1, PDGFA, PHLDA1, PTGER4, RELB, RGS16, RORA, SDC4, SGK1, SLIT2, SMAD7, TGFBR3, TMEM200A,
TNFAIP3, TRAF4, VCAM1

Gene list: PMC3401231-pone.0041003.s005.xls-MOLT Flag-Tax-2 up-Gene Symbol
Study: PMC3401231
